regulation of synaptic vesicle fusion to presynaptic active zone membrane
Macaca mulatta, Gene Ontology annotations

Any process that modulates the frequency, rate or extent of synaptic vesicle fusion to the presynaptic membrane.

Identifier: GO:0031630
Synonyms: regulation of synaptic vesicle fusion to pre-synaptic membrane; regulation of synaptic vesicle fusion to presynaptic membrane
Parent terms: is a regulation of vesicle fusion; is a regulation of synaptic vesicle membrane organization
Regulates: regulates synaptic vesicle fusion to presynaptic active zone membrane
Child terms with annotated genes: positive regulation of synaptic vesicle fusion to presynaptic active zone membrane (14); regulation of calcium-dependent activation of synaptic vesicle fusion (2)
Aspect: biological process
Evidence codes: IBA biological aspect of ancestor; IEA electronic annotation

Genes annotated directly (4):
- CPLX4 (complexin 4): involved in, IBA
- RAB3A (RAB3A, member RAS oncogene family): involved in, IEA
- CPLX1 (complexin 1): involved in, IBA; IEA
- CPLX3 (complexin 3): involved in, IBA; IEA

Further genes annotated to more specific terms (16):
SYT13, SYT8, SYT5, DOC2B, RPH3AL, SYT9, SYT7, SYT2, SYT1, SYT11, PRRT2, DOC2A, SYT4, DOC2G, RIMBP2, RPH3A
